Gene list: regulation of cell migration (GO:0030334)
Species: Drosophila melanogaster
Database: FlyEnrichr library GO Biological Process GeneRIF Predicted zscore
Set type: genes predicted for the term from their co-expression with genes already linked to it

Genes (36):
- Iswi (Imitation SWI)
- arm (armadillo)
- XNP (XNP)
- sd (scalloped)
- ci (cubitus interruptus)
- pod1 (pod1 coronin)
- aop (anterior open)
- Src42A (Src oncogene at 42A)
- ec (echinus)
- N (Notch)
- fj (four-jointed)
- Inx2 (Innexin 2)
- robo2 (roundabout 2)
- tsh (teashirt)
- Wnt5 (Wnt oncogene analog 5)
- Inx3 (Innexin 3)
- ex (expanded)
- ihog (interference hedgehog)
- bowl (brother of odd with entrails limited)
- kto (kohtalo)
- Vang (Van Gogh)
- Lam (Lamin)
- tara (taranis)
- Akap200 (A kinase anchor protein 200)
- Pp1-87B (Protein phosphatase 1 at 87B)
- sinu (sinuous)
- pzg (putzig)
- Pabp2 (Pabp2)
- ptc (patched)
- ft (fat)
- gbb (glass bottom boat)
- ds (dachsous)
- Trl (Trithorax-like)
- Tollo (tollo)
- brk (brinker)
- robo1 (roundabout 1)
